Organism: Mus musculus
Source: Mouse Genome Informatics, Mammalian Phenotype annotations of single-gene genotypes

Genes whose perturbation gives this phenotype (1):
- Vav1 (vav guanine nucleotide exchange factor 1): Vav1<tm4Tyb>/Vav1<tm4Tyb> PMID:20009105; Vav1<tm1Tyb>/Vav1<tm1Tyb> PMID:20009105

Phenotype: increased DN2 thymocyte number
increased number of thymocytes that have the cell surface marker phenotype CD4-negative, CD8-negative, CD44-positive, and CD25-positive
Identifier: MP:0010131
Synonyms: increased DN2 alpha-beta immature T lymphocyte number; increased DN2 alpha-beta immature T-cell number; increased DN2 alpha-beta immature T-lymphocyte number; increased DN2 cell number; increased DN2 immature T cell number; increased TN2 cell number
Parent terms: is a increased thymocyte number; is a increased double-negative T cell number
